# X-linked keratosis follicularis spinulosa decalvans

Organism: Caenorhabditis elegans
Source: Alliance of Genome Resources disease annotations
Evidence codes: IEA electronic annotation

A keratosis follicularis spinulosa decalvans that has material basis in mutation in the MBTPS2 gene.

Associated genes (1):
- Y56A3A.2 (Membrane-bound transcription factor site-2 protease): implicated via orthology, IEA based on MBTPS2 (Hsa)

Identifier: DOID:0080754
Synonyms: keratosis follicularis spinulosa decalvans cum ophiasi; KFSDX
Parent terms: is a X-linked recessive disease; is a keratosis follicularis spinulosa decalvans
